Phenotype: axial lymph vessel
Species: Danio rerio
Database: ZFIN single-gene phenotypes, by affected structure or process
Description: Lymph vessel that runs along the rostral-caudal axis of the fish.
Identifier: ZFA:0005296
Parent terms: is a axial vasculature; is a lymph vessel; part of lymph vasculature
Child terms with annotated genes: thoracic duct (61); dorsal longitudinal lymphatic vessel (2)
Aspect: zebrafish anatomy

Genes whose perturbation gives this phenotype (1):
- mafba (MAF bZIP transcription factor Ba): (has fewer parts of type facial lymphatic network endothelial cell) mafba<uq4bh/uq4bh>; nz101Tg; y7Tg ZDB-PUB-220623-8

Further genes annotated to more specific terms (60):
pkd1a, mir30a, psen1, dll4, dre-mir-221, aplnra, zap70, ccbe1, gipc1, lpar1, cpt1aa, sox18, elmo1, svep1, prox3, bmpr2b, dre-mir-182, arap3, notch2, acaa2, prox1a, etsrp, bach2a, bmpr2a, hhex,
junba, spred1, nrp2a, mir126a, ptger3, stab1, junbb, dcc, pkd2, mmp2, mmp13b, lyve1a, hoxc9a, apln, rasgrp4, smad5, nfatc1, ntn1a, nr2f2, mcamb, vegfc, flt4, grb2b, syk, itga9,
gnai2a, prkd1, cxcr4a, f2r, stab2, lamc3, cxcl12a, cpt1ab, foxf1, notch1b
